# chloramphenicol O-acetyltransferase activity

Organism: Macaca mulatta
Source: Gene Ontology annotations
Aspect: molecular function
Evidence codes: IEA electronic annotation

Catalysis of the reaction: chloramphenicol + acetyl-CoA = chloramphenicol 3-acetate + CoA.

Genes annotated directly (1):
- IFNB1 (interferon beta 1): enables, IEA

Identifier: GO:0008811
Parent terms: is a O-acetyltransferase activity
